# organic cyclic compound biosynthetic process

Organism: Homo sapiens
Source: Harmonizome dataset GO Biological Process Annotations 2015
Set type: biological process

The chemical reactions and pathways resulting in the formation of organic cyclic compound. (Gene Ontology, GO_1901362)

Genes (2960):
SNAPC5, ZNF394, PSMC5, INSIG2, ZNF75D, ERCC3, NONO, LDHC, ZNF225, CREB5, UCK2, ZNF585B, PCF11, UPRT, LIN9, NR1I3, CAVIN4, NR4A3, ATP5IF1, NUDT21, CREBZF, AK7, UCKL1, CALCRL, CDCA7L,
CEBPE, ZSCAN25, NUPR1, NOTCH2, ZNF710, CHCHD10, ZNF19, NUP98, ZNF799, NFIX, PAXBP1, ARHGAP22, IDI1, KANK2, EFCAB6, RPS11, IRX5, LIMD1, LRPPRC, ZNF700, CEBPA, ZNF18, NADK, HLF, RPS7,
HDC, HLX, PURB, RRM2B, MED19, KDM1A, PBX3, ID4, NAMPT, THAP11, OVOL3, ELK3, ZNF658, ADCY2, IKZF1, CCN2, ERBB2, GATA6, TH, RBBP5, TFB2M, ZNF557, BZW1, SMARCC2, CEBPB,
TAF6, KCTD1, PRDM12, GFI1, ELOA2, ZNF641, FOXP2, ZNF92, ADM, GTF3C3, CCNL2, AFF3, SEC14L2, RPS8, FLNA, PLAG1, ANP32A, CAMTA2, GABPA, ADCY5, JDP2, DHODH, EPAS1, USP22, ZSCAN23,
HMG20A, XRN2, AIRE, OTP, GUCY1A1, HNRNPD, ZNF32, YY1, MAMLD1, KMT5C, TAL2, RPL10, E2F4, ZNF812P, RPL3, SHMT1, IKBKG, NUP54, LHB, ELK4, CARF, TGIF1, NMNAT2, KLF9, SCP2,
NR5A2, NFKBIB, ZBTB17, VPS25, ZNF101, ZNF503, ZNF461, ZNF648, FOXE3, PTPN14, TERF2IP, ZNF140, RNASEH1, PPARD, BMAL1, BUD23, SLC2A4RG, TAF5L, DTYMK, COX15, PMM1, TAAR1, CCNT1, ID2, ZNF514,
NR4A1, SOHLH1, SPTB, PRR13, GTF2H1, GTF2B, RPL11, DDI2, IBA57, RCBTB1, NKX6-3, RPL13A, SLC45A2, ZNF217, MAT2B, CIPC, ZNF821, ASIP, ZNF776, BRD8, ZNF281, HIC1, AGTR2, SMARCA4, HABP4,
ZNF227, ICE2, ZNF668, FDX1, MAPK1, KAT6B, RBBP4, LDB1, STAT5A, TFDP3, ADSS1, CREB3L3, HES6, PRKAA2, MAD2L2, PAX7, PPCS, ZNF30, ONECUT1, UCK1, MYF6, HMGCR, RELA, ZNF213, ZNF280C,
NR1H2, PBX1, RPS15, SUDS3, TGFB1, IKZF3, PTMA, ZHX3, FOXK1, ZNF175, KMT5B, HPRT1, USP16, IRX3, UGDH, SUPT5H, ZNF534, MECP2, HOXD12, BIRC5, PNPO, MED20, ZNF785, ZNF570, ZNF99,
ZNF333, BRD3, COMMD4, SRRT, AK3, ASF1B, OLIG3, ZNF354C, SAP30L, MED30, TERT, SALL4, ZBTB40, ETV3, NR2C2AP, MXI1, GLIS1, TRIM37, HIRA, HDAC10, RPL38, NME7, HDAC11, MSX1, TSPYL2,
POU3F4, CYP3A4, MAPK3, POLR2E, ZNF629, ZIM3, ZNF750, ATP5MC2, HMX1, ATP1B4, PRMT6, PANK1, YY1AP1, CCDC85B, NOTCH3, ZNF257, FOXF1, ZNF470, HOXC10, SP110, AK8, ZNF786, LBX1, ZNF638, POLR2F,
ZNF772, NSD1, CHD6, RPL21, ZSCAN29, COMMD5, FOXJ3, CTCFL, TFAP4, ZNF730, PRIM1, ZBTB8B, RPL31, MLXIP, IREB2, FOXO1, CYP27A1, BARX2, NHLH1, KDM8, ZNF518B, CGGBP1, GTF2E2, CSRNP2, GLIS2,
ACOT8, HACE1, ELOA3DP, TBR1, CRTC3, ZNF446, TAF5, CYP17A1, PTGER3, SKOR1, IL33, POLR1F, THRA, ADCY6, UXT, TBX1, HOXD1, ZSCAN16, CHD9, ZNF79, FEV, TK2, ZNF835, MT-ATP6, PPARGC1B,
ONECUT3, ATF4, WDR5, ATP5PF, SSX7, XAB2, ZKSCAN2, ESR1, POU5F1B, PCGF1, POLR2B, NR2F6, RFX1, NUP35, BCL11A, DCAKD, PCBD2, TCF7L2, MLLT10, SSRP1, ZNF630, GTF2H4, HEY2, ZNF837, RFX5,
TAF7, PAF1, NRBP1, POLH, ZNF345, HMX3, DIDO1, UHRF1, TCEANC, CYP21A2, MAP3K9, POLE, STARD3, ESRRG, ZNF587, ZBTB3, FSTL3, YBX3, ICE1, SLC25A38, LRIF1, ZNF229, POU6F2, FOXJ2, NKX2-6,
ATXN1, RBPJ, ZNF512B, HOXD3, IRF7, LIN54, ASCL4, SOX4, SOX11, ADA2, COMMD3, COMMD8, ELOC, MAFK, TOPORS, MLLT1, MRGBP, ZNF283, ZNF367, DUX4L4, PRAME, CDYL, ZNF107, INO80B, GTF2A1L,
TAF8, FOXH1, RBPJL, PRDM15, ZNF286B, SMAD6, MED1, MSX2, SPEN, PNRC2, ZNF251, GRHL3, DMRT1, RXRG, NFYB, PRIM2, MSL3, SSX3, ATP5MF, FOXQ1, FOXP3, ZNF793, ATF6B, RPL14, ZNF493,
NUP93, EMSY, ZMIZ2, SIM2, MLXIPL, OLIG1, GTF3C2, NFE2L3, NAB1, PAX5, LIG3, KLHL31, NRBF2, MAFB, PER3, CSRNP3, ZNF432, ZFHX3, FOXO4, CCNT2, EOMES, PAPOLA, NEUROD4, ZNF7, SOX5,
IRF2BP1, ELOA, SALL2, CBX7, VEZF1, TWIST2, PAX3, QTRT1, PUF60, TRAPPC2, HSD3B2, ACTR5, ASCC1, BCL3, HOXA13, ZNF69, PTTG1, ZNF408, NCOA1, NKX2-3, EID2, ZNF506, TAL1, KHDRBS1, NME5,
TEAD2, COL4A2, NT5E, LHX8, TLE2, WRNIP1, NRF1, POU2F2, XRCC5, SND1, CC2D1A, ILF3, ZNF846, RPS17, ZNF223, ZNF347, BCL6, ZBTB46, PPOX, RPSA, SERPINE1, PAPOLB, MAP2K6, PMEL, MYEF2,
POLR3D, RFX6, SRSF6, SIRT7, CBX6, BACH2, FEZF1, ZNF304, NME6, SAP30, AANAT, PURA, COMMD9, ZNF397, SP100, MEOX2, DMTF1, MYCBP2, ZSCAN5B, HINFP, MED26, BARX1, ZNF674, ZNF697, SLC27A5,
POLG2, NPAS3, NEDD4L, ZNF26, SLC25A33, BPTF, DEDD, TRNP1, DDX5, CREBL2, MIXL1, HAAO, MED13L, ZNF80, ZNF430, PTS, ZMIZ1, KLF12, FOXI3, COMMD7, TLE5, RHOXF1, ZNF331, PEX2, LIN52,
BCOR, FOSL1, BTG2, ELF1, CDC5L, MAML3, ZNF239, SPZ1, PHTF2, VIPAS39, CMPK2, RPL22, NR2F1, ATP6V0A2, CYP46A1, NFXL1, PHF3, DMRT3, HIVEP2, PRPS1L1, MESP2, HOXB2, SERTAD3, PAH, OAT,
ADCY4, ZNF544, SQLE, BANP, BRMS1L, TRERF1, STAT5B, CAD, C1D, TFDP2, CREB1, SARNP, DDC, YLPM1, NACA, RPS3A, NR3C2, ZNF169, ZNF550, ELK1, SPI1, GUK1, ZFPM1, KAT5, KLF6,
ALKBH4, SMURF2, THRAP3, SALL1, EZH1, HOXB13, PTF1A, GMEB2, RPS19, FOXN2, TRIM29, BRWD1, TBX22, FHIT, MYC, ZNF543, CDK9, SNAI3, FOXL1, HSD17B6, ABT1, LEF1, ASMT, AK1, RPL34,
MDFIC, EBF3, ZNF334, NR6A1, EEF1D, ZNF317, ZNF485, NCOA3, CBFB, ZNF652, PRKAG2, ZNF250, ZNF384, SP6, MITF, GTF2A1, RTF1, CNOT7, RPS27A, APRT, DMAP1, SLIRP, MLX, ZKSCAN8, TRAF7,
VPS9D1, AMPD2, PDPK1, ZNF468, PRG3, SRCAP, SIX1, ASH2L, MIER2, RPL29, TYMP, HIPK3, ASCC3, PRPS2, NCOA4, MAML1, TP73, PITX1, PAX6, VSX1, ZNF33A, NFATC2, FOXN4, NPR1, ATXN7L3,
ASF1A, TRIM28, ELF5, KLF7, ATP7A, ATOH1, SOX12, AKR1C3, BHLHE22, ID3, ZNF302, RNMT, ZNF165, SMAD1, AK5, ZSCAN5A, SNRPE, ZNF382, CCNL1, CBX3, MPI, ZEB2, GMDS, DDIT3, PBX4,
ZNF189, FOXC1, GATAD2B, ZNF672, TAF9, PIAS1, RPL5, GTF2F1, ZNF121, SLC25A13, TCFL5, FOXK2, ZFHX4, CEBPZ, ZNF549, FOXN1, ZNF781, BHLHA9, ZBTB34, PHF21A, MAK, ZBTB44, PKN1, FDXR, ZNF546,
NSD3, ZNF160, ADCY10, ZNF426, USP21, NADSYN1, RRP8, ZNF592, ZSCAN26, MSMO1, CDA, RPS12, GATA2, HSF5, RSAD1, ESRRB, UPP2, FOXF2, SCRT1, POLR2C, TEF, HELT, MYNN, MTA1, ZNF391,
CHD5, HOXC13, C1QBP, GLI2, KHDRBS3, CIC, SOX17, GMPR2, NOTO, ETV6, ZBTB38, EID2B, ATF7IP2, ZNF610, ZNF174, MED17, TBX10, ZNF341, MRPL12, UCN2, LOXL2, NANOG, CHAF1B, ZNF671, NMRK1,
ZNF607, GATA5, HES7, RPS2, ZBTB42, ZNF212, SEPSECS, SAP18, GTF2IRD2B, CDKN2B, ZNF696, ZNF628, NACC2, HSPA8, TBX15, RPL35A, PNMT, KLF15, LIG1, PCGF2, ZNF274, VPS72, GFUS, CSTF1, ZNF618,
ARID4A, RXRA, MAML2, TBX6, GTF3C6, TFAP2B, SCML4, ZNF735, ZNF326, RUNX1, DRAP1, RPS3, RAE1, ZNF385A, CYP7A1, NPAS2, KEAP1, TRIM24, CYP2R1, ZNF292, INSIG1, CBX4, NFATC3, NFAT5, TFEB,
MIER1, ALAS1, CACNA1H, DMRTA1, AMACR, ZNF860, NFIB, SCYL1, IRF6, ZNF441, REL, SUV39H2, COPRS, ZNF134, NCOA6, SPIN1, MORF4L1, ZNF705G, ZNF551, EAF2, PERM1, EDF1, ZBTB1, NR1H4, GTF3C5,
ZNF790, ZNF727, TRIB3, RLIM, SP1, SAP30BP, TBX5, SIN3B, ZFY, ZMYND15, MAX, PPM1A, ZNF486, ZNF419, RBM39, ZNF517, ZIC1, ZNF440, ZNF418, HINT1, TARDBP, RPL35, RRM1, ABCB6, BATF2,
ZNF222, PER2, BCLAF1, ZNF75A, SMARCA5, TOX2, CYB5R2, TMEM14C, YAP1, CHEK2, FRYL, ZNF627, CTNND2, TFAP2C, MEN1, CHD3, TLE1, GUCY1A2, HSF2, POLR3H, ZNF221, SAFB2, HOPX, RPS14, PHB2,
RPL30, ZNF613, ZNF813, ADCY1, SRD5A2, NUP155, POLR3F, L3MBTL4, NR0B1, TNIP2, EBP, EP300, ZNF100, NUP160, ZNF623, MEF2A, ZNF350, MGA, MBD3L1, KDM2A, RPS27, MED25, ZNF479, KDM3B, ZNF626,
ZNF805, TCEAL8, ATG7, ZNF266, POLR2L, POLR3K, ZNF25, ZNF395, IRF9, HIVEP1, SLC26A1, PAXIP1, ZNF383, CREB3L1, MED12, CRH, ZNF597, SOX8, ZNF496, RFC3, ZNF669, ZNF530, ZBTB10, FOXC2, ZBTB2,
TPK1, SDR42E1, PHOX2A, ZNF284, RPLP2, ITGB3BP, NR4A2, RPL6, PCLAF, DACH2, DRG1, ZFAT, DHX36, ZBTB7B, SCRT2, CAVIN1, PSPC1, ADK, UBE2D1, GLI3, TAF13, SREBF2, CNOT2, ZNF773, ZBTB11,
TBPL2, ADIRF, COASY, TLE4, IVNS1ABP, ADA, HTR2C, ELL3, ZNF780A, ZNF316, EYA1, ZNF789, NOXRED1, ZNF726, CLOCK, TMF1, MYO5A, TGS1, AQP1, POLD4, ZNF600, TFAP2A, ZNF800, ABCB11, SCX,
CCAR1, FOXR2, ZNF202, ZNF574, ADSS2, UPP1, ZNF12, KLF1, ATP5MG, ZNF205, TCF4, VOPP1, CDK7, ZEB1, SPR, ZNF83, GRHL2, GABPB2, PRDM1, HOXD13, NME9, ZNF775, ALDH4A1, FOSB, LBH,
ZNF300, ZNF48, RPL27, ELF4, EYA4, CTR9, CALCOCO1, UPF3B, ZNF469, ZNF606, AKR1B1, HNRNPUL1, ZNF547, HHEX, CCNC, IKZF4, POU1F1, URAD, RFC1, AKNA, NFRKB, PRDM16, ZSCAN32, ZNF396, FOXD3,
NOTCH1, SETX, KANK1, REV3L, ZNF445, MED10, DDT, DEAF1, DDX3X, RPL8, MAT2A, GTF3C1, E2F8, HOXC8, ZNF816, MAF, ZNF526, ZSCAN4, ZNF709, MYF5, ATP5PO, LPXN, ZBTB43, PTOV1, LHX4,
UCHL5, HEXIM2, PHF20, ZNF624, POU3F2, SF1, ZNF716, CHD7, ARGFX, ZNF287, BRPF1, HES3, FOXJ1, IWS1, ZNF43, RPS18, SNAPC3, ZFX, ZNF844, CPSF3, ARID2, MOCS1, AMD1, KLF10, KDM5B,
ZNF286A, PRKAA1, STAT6, TBX19, THRSP, ZNF366, ZNF329, UTP4, DNTT, JMJD1C, PROX1, RPAP2, MAP3K7, VGLL4, GCH1, ZNF512, TDG, LCORL, ZNF513, ADCY3, ZNF148, NUP153, HIF3A, NPPB, AGO1,
RSF1, NCBP1, POLRMT, DPF2, CRTC2, MYOCD, NPAT, SS18L1, RPL27A, ZNF675, ALX3, HOXA10, SSBP3, CENPF, HSD17B1, ID1, HOXB5, MMACHC, RDH8, NFIC, ZNF398, ZNF660, NELFA, BMPR1A, FOXD2,
TP53INP1, MED14, ZNF16, NSDHL, CBX2, GFI1B, ZNF276, MMAA, THAP7, ZNF555, MEIS1, EREG, TAF1L, CRX, TEX12, DVL2, ZNF423, ALDH18A1, MZF1, ZBTB21, CREBRF, ZFP30, RPS20, KHDRBS2, ZNF665,
CHCHD3, CYP11B1, BAZ2B, GTF3A, RUVBL2, ZNF521, ATF7IP, AEBP1, GNPNAT1, ZBTB14, WWTR1, DNAJC2, CTPS2, ME1, GUCA2B, TAF1B, CYB5R1, ZNF518A, NFIL3, NAB2, SMAD5, ZNF560, EGR4, SMAD4, INSM2,
ZNF670, AJUBA, SMAD3, SRRM1, PARP14, GCM2, POLI, MNX1, HOXA4, PATZ1, ZBTB48, SFPQ, ATG16L1, NELFCD, ZNF234, NKX2-8, PEG3, TBX4, NFATC4, RPL9, NME8, FAM170A, GMPR, ATF3, FOXB1,
POLR3G, FOXR1, PHF2, HDGFL2, NPPC, ZNF676, ZFP92, NFKB1, ZNF273, ZNF256, NR1D2, KAT6A, RPS24, ZNF556, FOXL2, POLR1B, RPL26L1, NR0B2, KDM3A, CRY2, ZNF230, CLP1, ZNF490, TFDP1, ZNF180,
ZNF141, RPL36A, BCL9L, GUCY1B1, DCTD, ZSCAN1, XBP1, PHRF1, SBNO2, ABLIM3, BCAS3, AKR1D1, PFAS, NEXMIF, DNMT1, ZNF615, POLE3, KMT2A, LBX2, HAND2, FOXA1, MXD1, SCMH1, SPDEF, SIX3,
MYOD1, HOXB1, TSC22D1, ZNF621, MAPK14, RRAGC, PHF10, NEUROG1, ELOB, SIX5, RPL7A, ZNF443, SPIC, PRPSAP2, HEXIM1, ZNF232, RNF111, ZNF28, HIPK1, MAF1, LSM10, ATOH8, MEOX1, MTERF1, HNF1A,
ZNF439, KLF2, SRSF3, POLA1, ZNF219, CYP11A1, ATXN3L, NEUROD1, SNAPC2, LITAF, MED22, NFS1, CFTR, HOXC12, ZNF462, HOXD4, MT-ATP8, FXN, ZNF324B, GTF3C4, TAF1A, UBTF, HSD17B7, HNRNPK, ZNF132,
SERTAD2, ETS2, MAPK11, NKRF, KDM4B, E2F2, ZBTB8A, TGIF2LY, SMYD1, IRF3, DNTTIP2, CIDEA, UBP1, RPS21, HDAC7, ZNF431, NCOR1, SOX13, GART, HMGA2, ZNF865, UXS1, TEAD1, HDAC4, SMARCC1,
CHURC1, ELP2, ZSCAN21, ZNF583, E2F5, TRIP13, ZNF577, FOXE1, DPRX, KMO, BRMS1, PABPN1, ZNF559, ZNF235, SHOX, PDX1, HMGCS2, ZNF575, NEUROD6, ZNF85, PMVK, RPL3L, RFXANK, COMMD10, ZBTB49,
PPARGC1A, ADRM1, HSD17B12, RCOR1, RPL13, ERBB4, ELF3, CSNK2A1, TP53INP2, RAX, NMNAT1, HSD17B2, SKOR2, STAT3, ZBTB16, KLF13, L3MBTL1, HOXC5, ZNF511, PAPSS2, KDM4D, UBE2D3, NAPRT, NPR2, SMYD2,
TAF1C, TRIM33, GLI1, E2F1, NLK, SPATA24, ZNF208, ATP5F1A, APOA1, BRD2, SATB2, GTF2H5, PARP1, TENT4A, RNF14, MED4, RFX4, MAGOH, MNDA, POU5F1, HDAC2, GCFC2, SMARCD3, POU5F2, HSD17B8,
HOXA5, HOXD10, PCBD1, TBX20, RUVBL1, DHCR7, RBPMS, ZNF684, BAAT, REST, AMPD1, MXD4, ELP1, FIZ1, RPLP1, IMPDH2, ZNF576, ZCCHC12, KMT2C, ABRA, DENND4A, CNOT8, TP53, ZFP69, ZNF573,
KDM7A, KLF8, JADE1, ZNF687, KAT2B, PNN, SOX14, ZNF836, PIAS3, CCDC59, ZNF416, UNCX, GMPS, ELL2, NKX3-1, ZIM2, ZNF81, ZNF488, MED8, ZNF541, ZNF653, MTERF3, DEK, MED23, SETD1A,
ZNF763, HTATSF1, HOXA7, UTF1, TFB1M, HOXA3, MAPDA, HOXA9, MED11, ZNF644, POLR2A, SYCP1, NDN, KCNIP3, CDKN2D, ZMYM2, RP2, TRIM22, SNW1, QPRT, SIRT1, TPH1, DDN, CIART, TM7SF2,
EHF, MED9, ZBTB12, TWIST1, ZBTB22, CDC40, ARID3B, LRRFIP1, ZNF581, GPHN, MOCOS, SNRPB, TOX3, ZNF417, POLR2H, TAF4B, YBX2, LIAS, VAX1, RAMP2, SETSIP, LIF, PROX2, INO80C, POLR3B,
ARX, TEAD4, SLC26A2, ZNF44, HSF4, ZNF358, NCOA5, ZNF71, CBFA2T3, ELP5, WAC, RPL26, TCF7, MYRF, PLAGL1, ZNF614, CHTOP, PPAT, HIP1, LHX5, PPP1R8, PPP1R13L, RBM15B, ZNF792, SRD5A1,
ZNF253, FOSL2, BMAL2, THAP1, RNF2, SLC25A39, NR1I2, YAF2, STAT1, CNBP, MAGEA1, ZNF282, MAZ, ZNF667, TEFM, HDGF, MBD3L3, ASXL2, DPY30, ZNF611, PRDM9, ZNF879, CPSF1, CENPU, RFX2,
RNF4, UIMC1, HSD17B4, ZNF467, ZNF548, NADK2, ZNF502, PAX8, MED7, CPOX, ZNF224, ARHGAP35, TXNIP, PPP1R10, UGP2, ZNF420, ZNF766, FOS, TGIF2LX, MTPAP, ZNF8, ATP5F1E, TCEA1, SLC35B2, ZNF765,
TIMELESS, POLR2M, ARGLU1, ZNF248, SFMBT1, VGLL1, ZNF777, ZBTB6, HNF4G, ZNF713, YBX1, TBX2, SCML1, ZNF114, AMPD3, RPS6, USF1, ZFPM2, NR1D1, HMGN5, KMT2E, TCIRG1, SRFBP1, EGR3, SMAD2,
CPSF7, PSIP1, EAF1, ZFP57, CREB3L4, DBP, AHR, ZNF625, SAFB, G6PD, RPL15, ALX4, FOXG1, SRSF1, ZMYND11, TAF2, NACC1, PITX2, TAF1, HDAC1, POU2F3, DPPA2, BRD7, ZNF35, ZSCAN20,
NFE2, OVOL2, CITED4, NOL11, STAT4, ADORA2A, SLBP, ECD, FOXD4L1, ZNF37A, ZHX2, ZNF133, ZBTB7A, ITGB1BP1, PIR, NKX3-2, INO80D, MYB, DHFR, TSHZ1, ZNF236, SOX3, NR2C1, RREB1, IDO1,
RARA, LSM11, AFMID, SNF8, ZNF566, EGR1, STARD5, ZNF571, THOC1, DEDD2, HDAC3, HOXB8, ZNF501, FGFR1, DUX1, PA2G4, ZNF184, MBTD1, UBB, JMJD6, ASCL1, ZBED6, POU2F1, HELLS, POLR3C,
MNT, ZNF692, IRF2, MESP1, RPL37, ZNF823, MED29, PHOX2B, DCK, HOXD8, PYCR2, NR2E3, ETS1, TENM1, NFYA, DEPDC1, ZNF662, TAF12, GUCY2D, ZNF2, POLK, ZNF500, SETD2, PCNA, SEH1L,
CPSF2, MAMSTR, ATP5F1C, ZNF181, ZNF616, ACTL6B, BDP1, ARID5A, MED31, ATF5, POM121, ALDOA, NR2C2, RORA, SRSF11, DPYD, NPM3, HOXA1, SMARCD2, POLQ, TBP, ZNF891, TFPT, NUP188, ZNF596,
ZNF829, PPCDC, E4F1, FDPS, HDAC8, VGLL3, SRSF7, ATP5MC1, MTERF2, CSRNP1, HMG20B, IRF2BP2, OLIG2, ZNF454, ESRRA, FLI1, ZGPAT, ZNF586, GTF2IRD1, TCEAL4, BARHL1, THRB, LYL1, SOX10, RELB,
GATAD2A, ZNF335, TYRP1, SRSF2, GTF2IRD2, RPS10, GTF2E1, KDM5C, ATP5PD, TRIP4, MED18, MYBL1, UBA52, NME1, URI1, ZNF569, CSTF3, ZNF808, TADA2A, NUP133, HLTF, POLR2K, CREM, RPL24, BSX,
DUT, GPBP1, RRM2, ENTPD8, PLTP, SATB1, ZNF182, ZBTB39, ELOA3BP, TCEA3, POLR1A, NFATC1, ZFP1, RIPPLY3, SERTAD1, POLR1C, NRIP1, MAFF, AHRR, NFYC, ACBD3, DGUOK, EBF2, SAMD4B, SRY,
TRPC1, FUBP1, NCBP2, HTT, ZNF552, ATN1, NPC1L1, ELL, NUP88, SMARCA2, SLTM, KLF5, NIF3L1, BIRC2, GBX1, BMPR2, GMEB1, LIG4, POLR1E, PPARG, ZNF593, RBBP7, ZNF3, HBP1, TRIP6,
ATP5F1B, SETD3, ZBTB18, IRF1, HNF1B, HOXB4, RARB, SUB1, TCEAL5, PAX2, DLX5, POLM, CYP8B1, ZNF708, RBL2, ZNF845, ZNF320, ZBTB20, TXK, ZNF689, RNF10, PRDM6, C5AR1, ETV1, SPATA22,
COMMD1, RASL11A, PPARA, PRDM13, E2F6, ERN2, NSD2, SETD1B, DUXA, SP5, DPPA4, GSX1, HOXC4, KLF4, TTF2, BHLHE41, AK9, TCF21, CTPS1, KDM2B, ZNF768, LSS, HMBOX1, ZBTB24, HMGCS1,
MED21, ZBTB26, POLN, SAP130, GSX2, MTHFD1, ST18, HDAC6, RUNX3, USP9X, ZNF491, PAPSS1, ACAA2, SETD7, GPR37, MRTFA, FOXA3, ATG5, TAF3, MYSM1, SP9, KDM4E, ZNF157, MKX, TAF9B,
HOXD11, NUP85, NFKB2, ZHX1, ZNF444, HIF1AN, ZNF211, FOXP1, ZNF605, GTF2I, ZNF45, PAICS, ASCL2, PRMT7, BATF3, OCA2, SCAI, AGO2, VCP, MYT1, DAPK3, POLR1H, ZNF654, CUX1, MLF1,
ZNF510, FOXD4L3, KMT2B, CYP27B1, ILF2, ZNF746, SPOCD1, FOXN3, POLR1D, ZNF33B, NMNAT3, ESX1, NOBOX, ZNF17, SARS2, RPS9, CTNND1, WNT4, KAT7, ZNF438, ZNF563, ARRB1, VGLL2, ZNF280D, TRRAP,
ZNF528, BBX, PNRC1, RPS25, POLR2D, ZNF841, RYBP, BAZ1B, KLF3, RIOX1, ZNF362, ATIC, RBM8A, FPGS, ZNF529, VSX2, ERG, LBR, GARS1, ACOX2, ZSCAN10, CDX4, GABPB1, RPL18A, BATF,
LHX6, SOX2, HSF2BP, RFX8, CTDP1, RPS23, SOX9, RPS4X, CDX2, HOXA6, ZKSCAN4, NUP62, HESX1, LEO1, SRSF4, PANK3, YEATS4, ARNT2, SP7, ADCY9, NCOA2, RPRD1B, ZXDA, ATP5MGL, ACTR8,
CDK8, ERF, RBL1, PDXK, AK2, MVD, CREB3, MAPK13, TLE3, GATA3, ZSCAN22, ZXDB, FLAD1, BAZ1A, NUP58, TPR, PRDM8, TRIP11, CNOT6L, LMO3, ZNF787, ZNF524, FEZF2, RGS12, MXD3,
MECOM, ZBTB4, IRF8, UBE2L3, GZF1, NFIA, ZNF484, PYCR1, USF2, HES1, NMRK2, DDX21, ZIC2, L3MBTL3, NKX2-2, IL16, SNAI2, JUND, TRPS1, MMAB, PRPS1, DMRT2, PSAT1, ZNF264, ALYREF,
HOXB3, CSTF2, ZNF679, ZNF497, HSD17B11, HSD17B3, POU4F2, ZNF155, CNOT1, EBF4, ZIC3, SCAF1, RAX2, NPPA, NAA15, PHF1, PBX2, ASCL3, SUPT7L, ZNF451, UMPS, NUP42, RPAP1, SCML2, SMAD9,
DMBX1, RXRB, MAT1A, GATA4, SP4, ABLIM2, BTF3, KDM1B, GPBP1L1, SLC35B3, ZNF471, BHLHA15, NRL, TSC22D4, ZKSCAN7, AKR1C4, PARP15, HES2, ELOF1, CIRSR, ALAD, SKI, CASZ1, WWC1, HIVEP3,
TBL1XR1, FASLG, SLC35D1, POLA2, SNAPC1, SNCA, HNRNPDL, DHFR2, RPS13, ATRX, POLR2I, POLR3A, HSD11B2, ISX, TCEAL2, ZNF536, SNRPG, TCF25, DDX17, ARID5B, ETV7, RRN3, ELF2, TAF6L, RIPPLY1,
BAZ2A, ASPDH, VPS36, HINT2, FERD3L, U2AF2, MYPOP, HOXA2, TFEC, HEY1, ZNF680, IRF4, RPL12, RNASEK, SOX21, BARHL2, NUP43, BNC1, LIPT2, ARID1A, COPS2, ZNF791, CYP51A1, TXLNG, SUPT3H,
FOXI2, RPLP0, ARID4B, CTNS, NFE4, ANK1, ZBTB37, QTRT2, SETDB1, HSD3B7, TTF1, RING1, CCND1, PKNOX1, ATOH7, L3MBTL2, PGM3, POLE4, PHF11, SSX1, NR3C1, GATA1, ZNF527, ZNF714, EZH2,
ZSCAN2, CHMP1A, MEIS2, NUP37, ZNF585A, MEF2D, KYNU, IRAK1BP1, PHF12, RPL19, KHSRP, TK1, POLG, ALX1, DBH, APOA5, MSC, HELZ2, ZNF516, ZNF233, NPAS4, TBL1Y, MYBL2, ZNF415, CYB5R3,
POU3F1, ATF1, SPRTN, KLF11, EPC1, FOXA2, SGF29, UROS, PAX4, MLLT3, ENO1, CAMTA1, ZNF721, ZNF429, LTF, ING3, ALAS2, MSGN1, ZNF10, CREBBP, SAP25, PIAS2, MED16, MRTFB, EEF1A1,
RPL10A, SRD5A3, ZFP37, MED24, HEYL, ATF6, PHF5A, FOXM1, RPL7, MORF4L2, LPIN2, PPP1R1B, ZNF296, APBB1, RIOX2, JARID2, RFX3, MTHFD1L, ELP4, SOX6, MACC1, ZNF285, RPL39, TFAP2E, ZNF433,
ZNF14, MEAF6, CAND2, ATXN3, BHLHE40, TSHZ2, POLL, NEUROD2, ETV2, FDFT1, ZNF862, ZBTB41, FIGLA, ZNF483, PRTFDC1, ZFP28, ZNF268, NOC2L, MED12L, EBF1, PRKCB, FUBP3, ATMIN, TGFB2, PER1,
FOXD1, GUCY2F, UAP1, NELFB, ZNF22, ZSCAN18, NPAS1, NUP205, PCGF5, RB1CC1, ZNF195, RBMX, RPS15A, NKX6-1, ZNF878, ZNF578, POU6F1, RORC, RPL18, HOXB9, APEX1, CARM1, PCGF3, ZNF582, ONECUT2,
RPL32, MVK, TCEAL7, ZNF705A, MIER3, ETV4, AFF4, ZBTB45, ZNF707, TAF4, SOX30, PRPSAP1, MYCBP, HMBS, HOMEZ, NKAP, NFE2L1, IFT57, PPP5C, POU2AF1, DHX38, PANK2, FECH, CCNK, PHTF1,
COX10, ACAD8, WTIP, TFE3, ZNF774, ZFP2, ZSCAN9, ARNT, PRDM4, ADCY8, PKLR, LHX2, CNOT11, SS18, ZNF683, ZNF404, SREBF1, SCARB1, TP63, SUCLA2, ZNF711, SC5D, SIX4, BNC2, LZTS1,
FLII, FOXD4L5, NCOA7, ZNF507, RPL41, ASXL3, ZNF124, ZNF561, HR, ZNF565, PRDM14, EED, MTF1, ZIK1, CC2D1B, NCOR2, GGPS1, MBD3L4, FOXP4, RPS4Y1, KARS1, ENY2, TCF15, FOXB2, ZNF41,
PLAGL2, PRIMPOL, PHF8, ZNF594, ATXN1L, KLF16, HIC2, MOV10, ZNF74, DPF3, MMS19, TENT4B, SPTA1, CITED1, ZNF343, RANBP2, ZNF23, ZNF780B, ZNF263, RUNX2, HMX2, ZNF460, AKIRIN2, CITED2, CXXC1,
CNOT3, NEUROG3, ZNF24, ZNF579, ZNF558, DPF1, TEAD3, EPC2, UROD, TSHZ3, TFCP2, ZNF322, ZNF226, PBRM1, IKZF2, RFK, MED15, GFPT2, TCP10L, ZNF200, POLD3, INO80E, RLF, BRD9, IMPDH1,
MYT1L, ATG16L2, ZNF649, MCRS1, HDAC9, KAT8, CIITA, ZNF827, MED13, GLIS3, KLF17, POLD2, PIAS4, DTL, LMO2, TCF19, GTF2F2, DCT, TCF20, TYR, GMPPB, TADA1, COPS5, FHL2, ZNF682,
NR1H3, TBX3, RARG, ACOT7, ZNF699, JAZF1, ASH1L, ZNF473, ZNF425, ZFP42, MYBBP1A, ZNF136, SRSF9, SMARCA1, PITX3, BRDT, FOXD4, ZNF138, ZNF143, CYP7B1, ZNF883, LHX1, MOCS2, IFI16, ZBTB32,
BRD4, LMO4, ZNF705D, ZSCAN30, GMPPA, ZNF84, RERE, MED28, ZNF98, FOXO3, SCAND1, TCEAL1, ELP3, ZFP82, NR2E1, PAWR, JUN, KMT5A, TFCP2L1, ZNF112, STAR, ZNF311, RPL23A, PELP1, CRCP,
FOXI1, PANK4, CGAS, NFX1, SUZ12, SOX7, ZFHX2, ADCY7, TCEAL3, PAX1, SUV39H1, ZNF93, CDCA7, EWSR1, TP53BP1, HTR2B, COMMD2, TBL1X, KAT2A, NKX2-1, SP2, ZNF732, ZNF492, PRDM10, SARS1,
CNOT9, BCORL1, LMX1A, ERG28, NAT14, ZBTB35, CTNNB1, CNOT10, SNRPD3, ZNF599, HAND1, WRN, TBPL1, ZNF337, ZFP14, KMT2D, SMARCB1, ZNF778, TPH2, HOXD9, NUP107, NIPSNAP2, ATAD2, DR1, TAF1D,
ZFP62, TFAP2D, PGR, RPL36, TSPO, STAT2, FOXD4L6, COMMD6, GCM1, DVL1, DYNLL1, ZNF354A, TXN, HOXA11, ZNF554, TLX2, POU3F3, YY2, HSD3B1, TWNK, DMRTB1, ZNF564, ZNF703, ZNF215, HSF1,
ZNF655, ZFP64, SUPT4H1, ZNF562, ZNF480, ZNF718, TBX18, RCOR2, ZBTB5, ZNF782, CSNK2A2, ARRB2, SUPT6H, SP8, RPS29, ZNF91, CHD1, ZNF90, SIRT2, DNTTIP1, GBX2, JUNB, SKIL, ING2, MAFA,
PRDM5, EDRF1, OVOL1, BRF1, CTCF, NUP50, HES5, ZNF677, DAXX, MYOG, CHD4, ZNF639, AAAS, MTAP, ING5, ZNF749, ADSL, ACTL6A, ZNF20, NFE2L2, CEBPG, ZNF875, ZNF681, TFAM, ZNF567,
ATF7, DDX54, OSR1, RB1, LHX3, NUP210, ZKSCAN1, DMAC2L, ASXL1, ESF1, PCGF6, FAAP20, SRA1, POU4F1, PTH, CYP39A1, ZFP69B, ZNF736, ZNF442, LCOR, PPRC1, MAFG, PRLR, ZNF260, EIF2AK2,
TAF10, MCTS1, ZNF280A, ZNF407, ZNF142, PML, ZBTB9, ZSCAN31, MPHOSPH8, TAF11, EID3, E2F7, POLR2J, ZNF568, SP3, SLC6A3, HIF1A, GFPT1, NMI, ZNF414, ZNF740, LPIN1, SRF, MAPK12, EGR2,
TRIM27, HMGA1, EID1, FDX2, ADNP, ZFP41, NELFE, ZNF771, TBXT, DCAF1, RTRAF, FSHB, ZBTB25, ZFP3, ACACA, ZNF34, IGHMBP2, SNAPC4, ZNF532, ERN1, PAX9, ZNF540, POLE2, XRCC6, ZKSCAN5,
VAX2, TCEA2, NUP214, PRMT5, NR5A1, KDM4A, WT1, ZNF197, RPL37A, PWP1, MBD3, ZFP90, ZNF324, HOXC6, ZC3H8, SURF1, NME3, SRSF5, CRTC1, CBX8, ZNF319, DCANP1, CTBP2, MNAT1, ZNF619,
ZNF254, GRHL1, ZNF784, ESR2, CEBPD, ZNF275, PRDM2, HOXB6, DTX1, PKN2, ACACB, ZNF580, ANG, TADA2B, ZNF70, SLC11A2, RO60, SIM1, ASCC2, ZNF850, ZNF117, PHF6, SUPT16H, MBD1, SLC30A9,
BTK, ETV3L, ARID1B, ZNF688, PRKN, PHB1, CTBP1, NR2F2, SOX1, LMX1B, ADNP2, MBD2, ZZZ3, UBC, DMRTC2, ZNF76, ZNF135, MTHFD2, SKIC8, TET1, HOXC9, SALL3, ZNF620, RNGTT, SOX18,
TBX21, ZNF154, VDR, NFKBIZ, STOML2, GTF2H3, CHD2, RPL4, FOXS1, RPS28, ATP5F1D, SNRPF, SIN3A, PHF19, ZNF277, ZNF701, ZNF410, POLR1G, HCFC1, CH25H, BRF2, IKZF5, ATP5PB, EYA3, CNOT6,
TCOF1, TCF7L1, KDM4C, ZNF770, MED27, AR, TCF12, ZNF57, PYCR3, MCIDAS, RPL28, POLB, SSX5, CHRAC1, NIFK, MOCS3, PSTK, RUNX1T1, SPIB, ZNF664, ZNF354B, ATP6V0A4, ZNF761, RCOR3, DHCR24,
ERCC6, PNP, NRIP2, CUX2, HIPK2, ATXN7, ETV5, ZNF737, CYP19A1, ZNF267, NKX2-5, NOTCH4, ZNF729, CDC73, BCL11B, FOXD4L4, MEF2C, INSM1, POLR3GL, IRF5, CASP8AP2, MTHFD2L, MC1R, SOX15, ZNF519,
ZBTB33, ZGLP1, ZNF214, RPS5, CYP11B2, HDAC5, HNF4A, TCF24, FAM120B, GTF2A2, ZNF449, TGFB1I1, NME4, TCEANC2, MIDEAS, DDX1, ZKSCAN3, CMPK1, BHLHE23, HOXB7, SMAD7, IDI2, TMEM18, PQBP1, ZNF572,
DAO, CRY1, AEBP2, RNPS1, NDUFA10, SFSWAP, HES4, TADA3, ERCC2, SLC27A2, ZNF764, KDM5A, HOXC11, ZNF646, TCF3, RPS16, CCNH, ZNF77, CHD8, REV1, ATP5ME, ATP5MC3, QDPR, ZNF584, ARID3A,
ZNF318, NOCT, CIDEC, TYMS, RPL23, HELB, TTLL5, TCERG1, PADI4, EYA2, POLD1, MTERF4, HSD11B1, ELP6, ATP6V0A1, MED6, ARID3C, PMM2, LMCD1, GUCY2C, WASL, ZNF280B, BACH1, PREB, NHLH2,
BAHD1, CREB3L2, E2F3, NEUROG2, ZXDC, POLR2G, ZNF436, ZBTB47, ATF2, DRGX

Link: http://amigo.geneontology.org/amigo/term/GO:1901362
